# negative regulation of circadian rhythm

Organism: Danio rerio
Source: Gene Ontology annotations
Aspect: biological process
Evidence codes: IEA electronic annotation

Any process that stops, prevents, or reduces the frequency, rate or extent of a circadian rhythm behavior.

Genes annotated directly (3):
- cipcb (CLOCK interacting pacemaker b): involved in, IEA
- cipca (CLOCK interacting pacemaker a): involved in, IEA
- si:ch211-132b12.7 (si:ch211-132b12.7): involved in, IEA

Identifier: GO:0042754
Synonyms: down regulation of circadian rhythm; down-regulation of circadian rhythm; downregulation of circadian rhythm
Parent terms: is a regulation of circadian rhythm; is a negative regulation of biological process
Regulates: negatively regulates circadian rhythm
